Organism: Xenopus tropicalis
Source: Alliance of Genome Resources disease annotations
Evidence codes: IEA electronic annotation

Associated genes (1):
- rps6ka3 (ribosomal protein S6 kinase A3): implicated via orthology, IEA based on RPS6KA3 (Hsa)

Disease: non-syndromic X-linked intellectual disability 19
A non-syndromic X-linked intellectual disability characterized by mild to moderate intellectual disability that has material basis in hemizygous or heterozygous mutation in the RPS6KA3 gene on chromosome Xp22.12.
Identifier: DOID:0112019
Synonyms: INTELLECTUAL DISABILITY, X-LINKED 19; MRX19; XLID19; X-linked intellectual developmental disorder 19; X-linked mental retardation 19
Parent terms: is a non-syndromic X-linked intellectual disability; is a X-linked dominant disease
